Organism: Mus musculus
Source: miEAA, miRWalk Pathways mature

microRNAs (7):
mmu-miR-149-5p, mmu-miR-17-5p, mmu-miR-181a-5p, mmu-miR-190a-5p, mmu-miR-19b-3p, mmu-miR-301b-3p, mmu-miR-324-3p

microRNA set: mmu03022 Basal transcription factors
